STPG4 (Homo sapiens): relations recorded in curated interaction databases

STPG4 interacts with EGFR (BioGRID) [PMID 28065597]; FNDC3B (IntAct/BioGRID) [PMID 32296183]; NUP54 (BioGRID) [PMID 35831314]; TLK2 (IntAct) [PMID 33323470]; TRIM25 (BioGRID) [PMID 29117863].